Transcription factor: LRIF1 (ligand dependent nuclear receptor interacting factor 1)
Species: Homo sapiens
Database: TransmiR v3, ChIP-seq

Level 1: binding at a predicted promoter (1):
- hsa-mir-4485
